Set: TG(22:1(13Z)/20:4(8Z,11Z,14Z,17Z)/24:1(15Z))
Species: Homo sapiens
Database: Harmonizome dataset HMDB Metabolites of Enzymes
Link: http://www.hmdb.ca/metabolites/HMDB51834
Set type: metabolite
Association: protein-metabolite associations by manual literature curation
Measurement: association by literature curation

Genes (34):
APOA1, APOA4, APOA5, APOB, APOC3, APOE, CD36, CEL, CES1, CETP, CPT1A, CPT1B, CPT2, DGAT1, DGAT2, LIPA, LIPC, LIPE, LIPF, LIPG, LPL, MGLL, MOGAT1, MOGAT2, MOGAT3,
MTTP, P4HB, PLB1, PNLIP, PNLIPRP1, PNLIPRP2, PNPLA3, PNPLA4, SLC27A1
